# vitamin D3 metabolic process

Organism: Rattus norvegicus
Source: Gene Ontology annotations
Aspect: biological process
Evidence codes: ISO sequence orthology; ISS sequence or structural similarity

The chemical reactions and pathways involving vitamin D3, (3S,5Z,7E)-9,10-secocholesta-5,7,10(19)-trien-3-ol.

Genes annotated directly (6):
- Fgfr4 (fibroblast growth factor receptor 4): acts upstream of or within, ISO
- Fgfr1 (Fibroblast growth factor receptor 1): acts upstream of or within, ISO
- Ugt1a5 (UDP glucuronosyltransferase family 1 member A5): involved in, ISO
- Ugt1a3 (UDP glycosyltransferase 1 family, polypeptide A3): involved in, ISS
- Ugt1a2 (UDP glucuronosyltransferase 1 family, polypeptide A2): involved in, ISO
- Enpp1 (ectonucleotide pyrophosphatase/phosphodiesterase 1): involved in, ISO

Identifier: GO:0070640
Synonyms: calciol metabolic process; cholecalciferol metabolic process; vitamin D3 metabolism
Parent terms: is a vitamin D metabolic process; is a secondary alcohol metabolic process
